Gene list: PMC9576445-IJG2022-9264555.nxml--Potential Targets Of hsa-miR-16-5p AND hsa-miR-184 NOT hsa-miR-15b-5p NR4A2
Species: Homo sapiens
Database: Enrichr library Rummagene transcription factors
Study: PMC9576445
Set type: gene sets mined from supplementary tables of open-access papers
Resource: https://rummagene.com/

Genes (94):
ABO ACP2 AK4 AK4P3 ARL3 ASXL1 ATXN1 BIRC3 CACNB4 CAMK4 CCDC80 CCL4 CCL4L1 CCL4L2 CDC42BPA CNTN5 CREB1 CYSLTR2 DIXDC1 EIF5A2 EZH1 FAM149A FBXW8 FHIP1A FMR1
FXN GALNT1 GALNT7 GFOD1 GJD3 GNB1L GSPT2 HECTD4 HMGXB4 HNRNPDL IRAK2 IRF2BP1 IST1 KIF2A KLC1 KLHL3 KSR1 LIPH MAMLD1 MANBA METTL8 MTMR11 NCBP3 NFKBID ONECUT2
OPN3 PDK3 PDXK PEG10 PHKG2 PTBP3 RAB23 RAB3B RAB3GAP1 RAD9B RBFOX2 RGS4 RNF150 RUBCNL RXRA SEC14L5 SEMA4D SLAMF1 SLC11A2 SLC30A7 SLC4A8 SNX1 SRPK1 STC1 SURF4
TACC1 TLR6 TMEM154 TMEM183A TMEM183BP TRA2A TTC39B TXLNG UBE2W UBFD1 USP25 VMA22 WTIP XPR1 XRRA1 ZBTB5 ZFAND5 ZRANB3 ZXDC
